# purine nucleotide salvage

Organism: Macaca mulatta
Source: Gene Ontology annotations
Aspect: biological process
Evidence codes: IEA electronic annotation

Any process which produces a purine nucleotide from derivatives of it, without de novo synthesis.

Genes annotated directly (3):
- ADA (adenosine deaminase): involved in, IEA
- ADK (adenosine kinase): involved in, IEA
- DCK (deoxycytidine kinase): involved in, IEA

Further genes annotated to more specific terms (18):
ADSL, ADSS1, AMPD1, AMPD2, AMPD3, APRT, DGUOK, F7H566, HPRT1, NADSYN1, NAMPT, NAPRT, NMNAT1, NMNAT2, NMNAT3, NMRK2, PNP, PRTFDC1

Identifier: GO:0032261
Parent terms: is a purine nucleotide biosynthetic process; is a purine-containing compound salvage; is a nucleotide salvage
Child terms with annotated genes: NAD+ biosynthetic process via the salvage pathway (9); purine ribonucleotide salvage (10); purine deoxyribonucleotide salvage (1)
